Organism: Homo sapiens
Source: ChEA3 tissue library, muscle
Content: genes co-expressed with the factor in samples of this tissue

Co-expressed genes (300):
AK8, NAGLU, MAN2B1, SHISA5, RNPEP, ARSA, SHKBP1, EFEMP2, DAP, CERS2, BAX, MTX1, NADK, SCAMP4, KDELR1, SDF4, SLC1A5, CHST14, LMF2, C17orf100, CRTAP, TSPAN4, CDIPT, GPR108, TAGLN2,
GBA1, VAT1, TM9SF1, GRN, SLC39A1, CLSTN1, PRKCSH, MAN2B2, SIGMAR1, SLC25A1, LDOC1, LAMP1, RAB5C, SLC35B2, CCDC74B, MGAT1, CORO1B, TPP1, HPS1, G6PD, MAPK3, TRIP6, IDUA, MARVELD1, PERP,
CERCAM, SCARF2, LRP10, PGLS, MAPK7, PRAF2, SGSH, MGAT4B, GLMP, ABC13-48559800H2.1, TFE3, SEC61A1, SSH3, ATP6AP2, PLBD2, GNAI2, SLC75A1, TMEM115, HM13, FEZ1, MESP2, FUCA2, TRAF7, CYB5R3, NCSTN,
PPM1M, CD99, GNL1, RAB34, MXRA8, SYDE1, TRADD, PGRMC1, MEN1, DNASE2, CAPN5, PIK3R2, RNF26, UNC119B, SLC10A3, HMG20B, RUSF1, ARHGDIA, NRSN2, CD81, MTHFD1L, VKORC1, GPR137B, P3H3, GNA12,
GPR176, PIGT, STX5, CLIP3, SPATA2L, PIANP, PIERCE1, MOSPD3, PEF1, GUK1, FNDC4, CHID1, GNB2, DPM2, GANAB, TSNAXIP1, GRINA, DDOST, ZYX, MROH6, RAB13, OTUD5, NAGA, LOXL1, PI4K2A,
HEXA, B3GNT9, IP6K1, CLEC11A, RRAS, NUDT18, AP3S1, TIMP2, SLC39A13, PUSL1, APMAP, RGS19, EVA1B, BACE1, GPR137, TMEM214, POFUT2, TRPV4, C9orf50, UBE2Z, APRT, EPS8L2, SLC38A10, SLC35C1, TPGS2,
B3GAT3, STXBP1, GLB1, SMPD1, SLC6A9, SLC2A10, SLC16A13, CACNB3, MMP2, DNAL4, SLC9A1, TMEM256-PLSCR3, ZSCAN12P1, NUMBL, TSSK6, FKBP8, PTPN9, PEPD, YIPF3, ACD, CNN2, SNAPC2, PLD2, BASP1, CCDC74A,
TRIM11, TRAM1, MAN1B1, TMED9, LARP6, ERP29, AIDA, ZDHHC8, KCND1, FAM174C, CANT1, PMM1, KLHL17, APC2, DEGS1, RBCK1, KLF16, GJD3, RABAC1, TLCD1, DGKQ, TSEN34, HEBP1, TNFRSF1A, MMP17,
TMEM54, SLC52A2, TCTN3, ATF6B, CBLN3, MBTPS1, MTX1LP, HEXB, CAMK2N2, CD151, EHD2, TMEM198, UNC45A, SPATA18, IMPDH1, SLC29A3, NLGN2, LTBR, APH1A, MYO1D, PCGF2, NDOR1, ZDHHC1, MPZL1, YIPF2,
PIP5K1C, CABLES1, SLC25A22, HDAC7, CTSA, NR2F1, TLCD3A, SELENOM, SNX33, FXYD5, ABHD12, KDELR2, KDSR, ANKS6, SMPD2, CLTA, RHBDD2, SPEF1, IKBKG, ZNF837, TMEM184B, GMDS, HS1BP3, RTN3, TBC1D9B,
MBOAT7, ARF3, RAB35, STX10, XPO6, MYDGF, ZC3H7B, DCTD, RECK, ZDHHC9, RAB11FIP5, GMPPA, FNDC11, CMTM6, MED29, TPD52L2, AP2A1, CPLANE2, ELF4, PLXNB2, EMILIN1, METRNL, RELL2, TAX1BP3, WIZ,
CDR2L, APOBEC3C, FBXW9, HCG4P3, SH3GL1, FDXR, RPS6KA4, PTMS, ATP8B2, COL6A2, FNDC8, MEIS3, CHPF, GALNS, SCPEP1, ALG1, CHPF2, P4HB, BBLN, VASN, ADGRA2, LMAN2, WIPI2, KIF7, TOR4A

Transcription factor: ARID3C (AT-rich interaction domain 3C)
